Organism: Homo sapiens
Source: Harmonizome dataset CTD Gene-Chemical Interactions
Set type: chemical
Association: gene-chemical associations by manual literature curation
Measurement: association by literature curation

Genes (14):
MAPK3 LAT FYN RARG XDH IL4 LYN GPR119 MAPK1 TNF CXCR2 HIF1A SYK AKT1

Gene set: Quinoxalines
Any naphthyridine derivative that is a derivative of quinoxaline (1,4-naphthyridine). (Chemical Entities of Biological Interest Ontology, CHEBI_38771)
Link: http://ctdbase.org/detail.go?type=chem&acc=D011810
